Organism: Mus musculus
Source: miEAA, GO Annotations indirect mature

microRNAs (30):
mmu-miR-741-3p, mmu-miR-340-5p, mmu-miR-669f-3p, mmu-miR-1964-5p, mmu-miR-9-5p, mmu-miR-466a-3p, mmu-miR-5114, mmu-miR-24-3p, mmu-miR-1264-3p, mmu-miR-7b-5p, mmu-miR-3473a, mmu-miR-3092-3p, mmu-miR-669m-3p, mmu-miR-666-3p, mmu-miR-3106-5p, mmu-miR-140-5p, mmu-miR-546, mmu-miR-466d-3p, mmu-miR-466n-3p, mmu-miR-185-5p, mmu-miR-3473b, mmu-miR-876-3p, mmu-miR-15a-5p, mmu-miR-467g, mmu-miR-297b-3p,
mmu-miR-1188-5p, mmu-miR-324-3p, mmu-miR-882, mmu-miR-466e-3p, mmu-miR-466l-3p

microRNA set: negative regulation of lymphocyte chemotaxis (GO:1901624)
